# BIOCARTA_BARR_MAPK_PATHWAY

Organism: Homo sapiens
Source: MSigDB C2, Enrichment Map gene sets

Genes (12):
ADCY1, GNAS, GRK2, KCNA1, KCNA2, KCNA3, MAP2K1, MAP2K2, MAPK1, MAPK3, PLCB1, RAF1
